NC03
Homo sapiens, Probes & Drugs

Targets (5):
- ALDH1A1 (aldehyde dehydrogenase 1 family member A1): biochemical pActivity 4.6
- CYP1A2 (cytochrome P450 family 1 subfamily A member 2): biochemical pActivity 4.8
- CYP2C19 (cytochrome P450 family 2 subfamily C member 19): biochemical pActivity 4.95
- CYP2C9 (cytochrome P450 family 2 subfamily C member 9): biochemical pActivity 5.85
- CYP3A4 (cytochrome P450 family 3 subfamily A member 4): biochemical pActivity 5.05
